Immature neuron, Brain
Homo sapiens, CellMarker 2.0

Cell Ontology: CL:0000540
Papers: Reduced adult neurogenesis is associated with increased macrophages in the subependymal zone in schizophrenia. Molecular psychiatry 2021 (PMID 34059796)
Tissue: Brain
Condition: normal

Marker genes (2):
- DCX (doublecortin): experiment (PMID 34059796)
- TUBB3 (tubulin beta 3 class III): experiment (PMID 34059796)
